microRNA set: trophectodermal cellular morphogenesis (GO:0001831)
Species: Mus musculus
Database: miEAA, GO Annotations indirect mature

microRNAs (4):
- mmu-miR-467f
- mmu-miR-466n-3p
- mmu-miR-466f-3p
- mmu-miR-669m-3p
